GO term: nucleus
Species: Aspergillus nidulans FGSC A4
Database: Gene Ontology annotations
Description: A membrane-bounded organelle of eukaryotic cells in which chromosomes are housed and replicated. In most cells, the nucleus contains all of the cell's chromosomes except the organellar chromosomes, and is the site of RNA synthesis and processing. In some species, or in specialized cell types, RNA metabolism or DNA replication may be absent.
Identifier: GO:0005634
Synonyms: cell nucleus
Parent terms: is a intracellular membrane-bounded organelle
Child terms with annotated genes: nuclear envelope (75); nuclear microtubule (1); nuclear lumen (401); nuclear inclusion body (6); nuclear protein-containing complex (566); ascospore-type prospore nucleus (1)
Aspect: cellular component
Evidence codes: EXP inferred from experiment; IBA biological aspect of ancestor; IC inferred by curator; IDA direct assay; IEA electronic annotation; IPI physical interaction; ISS sequence or structural similarity; NAS non-traceable author statement

Genes annotated directly (75):
- ANIA_00453 (protein pclA): is active in, IBA | located in, IDA PMID:12123821
- ANIA_04981 (protein pchA): is active in, IBA | located in, IDA PMID:20952582
- ANIA_10635 (chromatin-binding protein CTF4): located in, IDA PMID:15654119; IEA | is active in, IEA
- creC: is active in, IBA | located in, NAS PMID:10852476
- crzA (protein crzA): is active in, IBA | located in, IDA PMID:18471095; IEA
- flbB (protein flbB): located in, IDA PMID:17993569; IDA PMID:19656299; IDA PMID:20132447; IEA
- candA-C: is active in, IBA | located in, IDA PMID:21119001; IEA
- ANIA_04570 (protein rtfA): located in, IDA PMID:22783880; IEA
- areA (nitrogen-responsive transcriptional regulator areA): is active in, IBA | located in, IDA PMID:16215172; IEA
- ANIA_07563 (protein chkC): is active in, IBA | located in, IDA PMID:24599037
- laeA (protein laeA): located in, IDA PMID:15075281; IDA PMID:18556559; IEA
- acuM (gluconeogenesis transcription factor acuM): is active in, IBA | located in, IDA PMID:22500966; IEA
- stuA (regulator stuA): located in, EXP PMID:25550299; EXP PMID:9379904; IC PMID:9312029; IEA | is active in, IBA
- creA (transcription factor creA): is active in, IBA; IEA | located in, IDA PMID:18063396; IDA PMID:23800192; IEA
- htaA: is active in, IBA | located in, IDA PMID:15075284; IEA
- ANIA_06591 (importin-alpha export receptor): located in, IDA PMID:21880896; IEA
- pob3: located in, IEA; ISS | is active in, IEA
- sakA (mitogen-activated protein kinase hogA): is active in, IBA | located in, IDA PMID:17617716; IDA PMID:21320182; IEA
- ANIA_02180 (protein xprF): located in, IDA PMID:17226029
- atfA (bZIP transcription factor atfA): is active in, IBA | located in, IDA PMID:21320182; IEA
- ANIA_07734 (protein anbH1): is active in, IBA | located in, IDA PMID:16598003; IEA
- ANIA_01729 (protein prnA): is active in, IBA | located in, IDA PMID:10788322; IEA
- ANIA_03450 (serine/threonine protein kinase CDC7): is active in, IBA | located in, IDA PMID:24599037; IEA
- ANIA_08170 (histone chaperone napB): colocalizes with, IDA PMID:17890114 | located in, IEA
- ANIA_01848 (protein nosA): located in, IDA PMID:16780567; IEA
- ANIA_02944 (nitrogen regulatory coactivator tamA): is active in, IBA | located in, IDA PMID:11459183
- aflR: located in, IC PMID:9680223; IEA
- cdc48 (AAA family ATPase CDC48): is active in, IBA | located in, ISS
- ANIA_04563 (serine/threonine protein kinase ckiA): is active in, IBA | located in, IDA PMID:22489878; IDA PMID:24599037
- ANIA_00596 (protein ddbA): is active in, IBA | located in, IDA PMID:18060432; IEA
- velB (protein velB): is active in, IBA | located in, IDA PMID:18556559; IDA PMID:21152013; IEA
- candA-N: located in, IDA PMID:21119001; IEA
- ANIA_04595 (FG-nucleoporin nup42): is active in, IBA | located in, IDA PMID:17116695
- fphA (protein fphA): located in, IDA PMID:18291652
- ANIA_01267 (protein hmbB): located in, IDA PMID:25156107; IEA
- ANIA_00253 (DNA topoisomerase 1): is active in, IEA | located in, IEA
- alcR: located in, IDA PMID:10096079; IDA PMID:12684370; IEA
- flbC (protein flbC): is active in, IBA | located in, IDA PMID:20624219; IEA
- nmrA: is active in, IBA | located in, IDA PMID:17854403; IEA
- ANIA_03062 (protein pcpA): is active in, IBA | located in, IDA PMID:23087372
- htbA: is active in, IBA | located in, IDA PMID:11515532; IDA PMID:11786257; IEA
- ANIA_10741 (putative cyclin-dependent protein kinase complex component): is active in, IBA | located in, IDA PMID:23104571
- kapA (karyopherin alpha): is active in, IBA | located in, IDA PMID:21880896; IEA; ISS
- ANIA_02871 (protein mcnC): colocalizes with, IDA PMID:18931041 | located in, IEA
- ANIA_01401 (exportin CRM1): is active in, IBA | located in, IDA PMID:21880896; IEA
- facB (C6 transcription factor FacB/Cat8): is active in, IBA | located in, IC PMID:9197408; IEA
- ANIA_02016 (protein amyR): located in, IDA PMID:19202286; IDA PMID:22252265; IEA
- veA (sexual development activator VeA): located in, EXP PMID:17163983; EXP PMID:18556559; EXP PMID:19318129; EXP PMID:20816830; 2 more | is active in, IBA
- imeB (protein imeB): is active in, IBA | located in, IDA PMID:19210625
- flbD (protein flbD): is active in, IBA | located in, IDA PMID:20132447; IEA
- ANIA_08741 (protein mtfA): located in, IDA PMID:24066102; IEA
- hhoA: is active in, IBA | located in, IDA PMID:21880896; IEA
- nirA (nitrogen assimilation transcription factor nirA): located in, IDA PMID:16390440; IEA
- plkA (protein plkA): is active in, IBA | located in, IDA PMID:15659171
- vosA (protein vosA): is active in, IBA | located in, IDA PMID:17912349; IDA PMID:21152013; IEA
- ANIA_00766 (protein pacX): located in, IDA PMID:26303777
- ANIA_05406 (DNA topoisomerase 2): is active in, IBA | located in, IDA PMID:16009350; IEA
- steA (sexual development transcription factor SteA): is active in, IBA | located in, IC PMID:10792717; IEA
- ANIA_05717 (nuclear import receptor PSE1): is active in, IBA; IEA | located in, IDA PMID:19729403; IEA
- ANIA_04936 (protein prp4): located in, IDA PMID:24599037; IEA
- ANIA_02431 (protein nup49): located in, IDA PMID:21642954
- ANIA_00809 (DNA-directed RNA polymerase II core subunit RPO21): located in, IEA | part of, IEA
- AN0641: located in, IDA PMID:23480775
- ANIA_09406 (tRNA (guanine26-N2)-dimethyltransferase): is active in, IBA | located in, IDA PMID:16987955
- ANIA_08858 (protein mcnB): is active in, IBA | located in, IDA PMID:18931041; IEA
- lreA (GATA transcription factor LreA): is active in, IBA | located in, IDA PMID:18291652
- bud32 (serine/threonine protein kinase BUD32): is active in, IBA | located in, IDA PMID:23104571; IEA; ISS
- ptkA: is active in, IBA | located in, IPI with AspGD:ASPL0000078061 PMID:20952582; IEA
- ANIA_01237 (recombinase RAD51): colocalizes with, IDA PMID:16002650 | located in, IEA
- medA (transcriptional regulator medA): is active in, IBA | located in, IDA PMID:21220038
- ANIA_00926 (karyopherin-beta family protein kapC): is active in, IBA | located in, IDA PMID:21880896
- nimX (cyclin-dependent serine/threonine-protein kinase nimX): is active in, IBA | located in, IDA PMID:24599037; IDA PMID:9647650
- ANIA_01545 (protein phosphatase 2A regulatory subunit CDC55): located in, IDA PMID:25280816; IEA
- ANIA_00387 (deoxyribodipyrimidine photo-lyase PHR1): is active in, IBA | located in, IDA PMID:18495868
- nimA: is active in, IBA | located in, IDA PMID:10975520; IEA

Genes annotated directly: is active in, IBA | located in, IEA (442):
abd1, ace1, ace2, acnA, acuK, adaB, adi1, AN10449, AN11873, AN1226, AN7461, AN8861, ANIA_00197, ANIA_00202, ANIA_00507, ANIA_00532, ANIA_00619, ANIA_00669, ANIA_00680, ANIA_00757, ANIA_00826, ANIA_00846, ANIA_00854, ANIA_00863, ANIA_00885,
ANIA_00906, ANIA_00984, ANIA_01024, ANIA_01028, ANIA_01045, ANIA_01060, ANIA_01114, ANIA_01167, ANIA_01200, ANIA_01217, ANIA_01231, ANIA_01254, ANIA_01255, ANIA_01265, ANIA_01275, ANIA_01298, ANIA_01303, ANIA_01368, ANIA_01400, ANIA_01406, ANIA_01445, ANIA_01479, ANIA_01485, ANIA_01518, ANIA_01537,
ANIA_01599, ANIA_01635, ANIA_01641, ANIA_01649, ANIA_01660, ANIA_01678, ANIA_01690, ANIA_01700, ANIA_01708, ANIA_01711, ANIA_01736, ANIA_01759, ANIA_01777, ANIA_01820, ANIA_01829, ANIA_01843, ANIA_01893, ANIA_01922, ANIA_01924, ANIA_01927, ANIA_01956, ANIA_01962, ANIA_02000, ANIA_02020, ANIA_02036,
ANIA_02059, ANIA_02087, ANIA_02120, ANIA_02122, ANIA_02139, ANIA_02143, ANIA_02255, ANIA_02256, ANIA_02258, ANIA_02267, ANIA_02278, ANIA_02291, ANIA_02294, ANIA_02296, ANIA_02422, ANIA_02434, ANIA_02457, ANIA_02508, ANIA_02553, ANIA_02615, ANIA_02650, ANIA_02652, ANIA_02667, ANIA_02701, ANIA_02732,
ANIA_02737, ANIA_02748, ANIA_02751, ANIA_02785, ANIA_02811, ANIA_02839, ANIA_02847, ANIA_02852, ANIA_02854, ANIA_02886, ANIA_02905, ANIA_02957, ANIA_02963, ANIA_02969, ANIA_03047, ANIA_03050, ANIA_03075, ANIA_03096, ANIA_03116, ANIA_03217, ANIA_03280, ANIA_03290, ANIA_03300, ANIA_03367, ANIA_03369,
ANIA_03385, ANIA_03478, ANIA_03493, ANIA_03501, ANIA_03502, ANIA_03533, ANIA_03549, ANIA_03650, ANIA_03667, ANIA_03761, ANIA_03785, ANIA_03825, ANIA_03868, ANIA_03890, ANIA_03909, ANIA_03919, ANIA_03924, ANIA_03946, ANIA_03947, ANIA_04021, ANIA_04070, ANIA_04077, ANIA_04085, ANIA_04096, ANIA_04229,
ANIA_04247, ANIA_04263, ANIA_04343, ANIA_04347, ANIA_04361, ANIA_04458, ANIA_04486, ANIA_04489, ANIA_04521, ANIA_04527, ANIA_04618, ANIA_04678, ANIA_04710, ANIA_04736, ANIA_04744, ANIA_04748, ANIA_04764, ANIA_04785, ANIA_04789, ANIA_04850, ANIA_04877, ANIA_04878, ANIA_04928, ANIA_04949, ANIA_04985,
ANIA_05003, ANIA_05070, ANIA_05118, ANIA_05218, ANIA_05220, ANIA_05233, ANIA_05259, ANIA_05274, ANIA_05279, ANIA_05334, ANIA_05390, ANIA_05412, ANIA_05420, ANIA_05533, ANIA_05555, ANIA_05570, ANIA_05607, ANIA_05640, ANIA_05643, ANIA_05651, ANIA_05676, ANIA_05691, ANIA_05711, ANIA_05775, ANIA_05793,
ANIA_05806, ANIA_05822, ANIA_05870, ANIA_05903, ANIA_05924, ANIA_05980, ANIA_06030, ANIA_06114, ANIA_06142, ANIA_06156, ANIA_06186, ANIA_06221, ANIA_06261, ANIA_06300, ANIA_06303, ANIA_06308, ANIA_06310, ANIA_06392, ANIA_06396, ANIA_06430, ANIA_06446, ANIA_06503, ANIA_06517, ANIA_06559, ANIA_06568,
ANIA_06574, ANIA_06583, ANIA_06604, ANIA_06675, ANIA_06678, ANIA_06682, ANIA_06684, ANIA_06759, ANIA_06788, ANIA_06790, ANIA_06832, ANIA_06837, ANIA_06884, ANIA_06889, ANIA_06998, ANIA_07061, ANIA_07170, ANIA_07190, ANIA_07296, ANIA_07297, ANIA_07303, ANIA_07332, ANIA_07342, ANIA_07431, ANIA_07435,
ANIA_07508, ANIA_07516, ANIA_07566, ANIA_07584, ANIA_07596, ANIA_07661, ANIA_07681, ANIA_07788, ANIA_07919, ANIA_07921, ANIA_07942, ANIA_07994, ANIA_08035, ANIA_08038, ANIA_08064, ANIA_08079, ANIA_08088, ANIA_08111, ANIA_08129, ANIA_08164, ANIA_08177, ANIA_08187, ANIA_08211, ANIA_08236, ANIA_08271,
ANIA_08298, ANIA_08377, ANIA_08391, ANIA_08426, ANIA_08431, ANIA_08441, ANIA_08469, ANIA_08473, ANIA_08509, ANIA_08643, ANIA_08655, ANIA_08717, ANIA_08753, ANIA_08778, ANIA_08788, ANIA_08807, ANIA_08844, ANIA_08860, ANIA_08876, ANIA_08902, ANIA_08916, ANIA_08938, ANIA_08973, ANIA_09043, ANIA_09047,
ANIA_09050, ANIA_09061, ANIA_09126, ANIA_09141, ANIA_09147, ANIA_09293, ANIA_09328, ANIA_09395, ANIA_09436, ANIA_09495, ANIA_09516, ANIA_10020, ANIA_10059, ANIA_10103, ANIA_10120, ANIA_10191, ANIA_10192, ANIA_10236, ANIA_10240, ANIA_10253, ANIA_10262, ANIA_10300, ANIA_10334, ANIA_10336, ANIA_10394,
ANIA_10415, ANIA_10443, ANIA_10457, ANIA_10491, ANIA_10541, ANIA_10543, ANIA_10548, ANIA_10556, ANIA_10600, ANIA_10621, ANIA_10623, ANIA_10670, ANIA_10677, ANIA_10721, ANIA_10794, ANIA_10911, ANIA_10957, ANIA_10961, ANIA_10962, ANIA_10978, ANIA_10979, ANIA_11003, ANIA_11091, ANIA_11216, ANIA_11222,
ANIA_11793, ANIA_11818, ANIA_12314, apdR, asqA, atnN, atrA, atrR, basR, bbp, bimB, bimG, brlA, ccr4, cft1, chl1, clp1, ctf18, cwc21, dbaA, dbp2, dbp5, ded1, dot1, fen1,
fyv10, hapE, hhfA, hhfB, hhtA, hir3, htz1, iws1, jhd1, kin28, mac1, MAT2, mpkC, mrd1, msh3, mus81, nap1, nctA, nhp6, nsdD, pab1, pacC, pno1, ppt1, pre1,
pre2, pre3, pre4, pre5, pre9, prp5, prs2, prs3, pup1, pup2, pup3, radC, rat1, rex3, rex4, rlmA, rrd1, rrp3, rse1, sconB, sebA, set2, set9, skpA, somA,
srb8, sreA, srrA, ssn3, ssn8, tel1, tif6, tom1, tor, triA, trm6, trm61, trm82, ura6, yaf9, zfpA, zpr1

Genes annotated directly: is active in, IBA (388):
ANIA_04357, ANIA_07321, ANIA_07481, znfA, ANIA_04731, ANIA_00103, ANIA_03716, ANIA_07094, nimT, ANIA_02262, ANIA_10993, ANIA_03012, ANIA_06385, bimC, ANIA_09332, ANIA_06264, ANIA_04978, mpkB, dcn1, ANIA_03980, ANIA_00892, ANIA_07706, ubx1, ANIA_10517, thtA,
ANIA_06040, ANIA_03427, ANIA_10941, ANIA_07899, ANIA_06507, phzA, ANIA_10937, ANIA_07572, ANIA_01819, tubA, ANIA_00156, ANIA_00273, ANIA_03054, ANIA_10185, ANIA_10434, ANIA_08742, ANIA_07711, ANIA_00437, ANIA_05517, ANIA_09360, ANIA_04062, ANIA_01984, ANIA_00105, ANIA_10716, ANIA_09446,
ANIA_07432, ANIA_00557, ANIA_01366, ANIA_04215, ANIA_05510, ANIA_06309, ANIA_10034, ANIA_05630, ANIA_04546, ANIA_05186, ANIA_04598, nimE, cbpA, ANIA_10627, ANIA_00312, ANIA_05998, tubB, ANIA_05666, ANIA_02031, ANIA_10518, ANIA_02731, kipB, ANIA_00304, ANIA_05815, ANIA_01519,
ANIA_07350, ANIA_10391, ANIA_08056, ANIA_00072, ANIA_06913, ANIA_00306, ANIA_01172, afoC, rpnL, ANIA_01867, ANIA_10780, ANIA_03686, ANIA_02961, ANIA_05593, ANIA_01665, ANIA_00200, ANIA_00351, ANIA_06233, ANIA_07422, ANIA_02861, stcT, ANIA_09159, ANIA_04010, ANIA_01387, ANIA_05221,
ANIA_05188, ANIA_02973, pin1, hsp70, ANIA_00266, ANIA_00988, ANIA_06362, ANIA_03420, ANIA_04616, anxc4, ANIA_06331, ANIA_06578, ANIA_07031, ANIA_00144, ANIA_07019, ANIA_02693, pkaR, ANIA_03170, ANIA_02927, ANIA_07977, ANIA_00240, tif1, ANIA_02416, cyp4, ANIA_04279,
ANIA_04755, sumO, ANIA_02208, ANIA_05483, ANIA_10043, ANIA_03028, hsp88, ANIA_08190, ANIA_02989, ANIA_01407, ANIA_05592, ANIA_02148, ANIA_06570, ANIA_00975, ANIA_00709, ANIA_11044, ANIA_11117, ANIA_04758, ANIA_06792, ANIA_10987, oxr1, ANIA_05438, ANIA_04439, ANIA_02054, ANIA_01096,
ANIA_08192, ANIA_00288, ANIA_03185, ANIA_10204, wos2, ANIA_07006, ANIA_07538, ANIA_10679, ANIA_09302, ANIA_07103, ANIA_04450, ANIA_03449, ANIA_01508, culA, ANIA_04883, ANIA_07104, ANIA_01854, ANIA_01669, ANIA_04984, ANIA_06042, ANIA_09354, ANIA_07185, ANIA_06251, ANIA_02211, ANIA_00802,
ANIA_10307, ANIA_10895, ANIA_10462, ANIA_02956, ANIA_06713, ANIA_10365, lreB, ypdA, ANIA_05476, ANIA_00699, ANIA_02184, ANIA_01462, ANIA_03473, ANIA_09164, ANIA_02111, ANIA_01961, ANIA_10523, ANIA_04432, grc3, ANIA_07951, ANIA_03939, ANIA_04943, ANIA_02700, cpcB, ANIA_04272,
ANIA_10757, ANIA_03711, ANIA_10625, ANIA_07762, ANIA_03795, ANIA_05099, ANIA_07501, ANIA_05617, ANIA_03005, ANIA_01987, ANIA_11227, ANIA_06822, ANIA_03334, ANIA_04483, ANIA_05891, ANIA_10917, ANIA_00124, phoB, ANIA_08605, ANIA_10325, ANIA_10583, ANIA_02272, ANIA_04178, ANIA_02857, ANIA_00360,
ANIA_03726, ANIA_05598, ptcG, ANIA_04865, ANIA_06164, mbf1, ANIA_02893, ANIA_07726, ubaA, ANIA_00407, ANIA_07704, ANIA_06179, ANIA_05757, png1, ANIA_09443, ANIA_07759, ANIA_08261, ANIA_03063, ANIA_00730, AN3737, mdpJ, ANIA_02137, rmtA, ANIA_03644, ANIA_00992,
ANIA_08975, ANIA_08954, ANIA_02021, ANIA_00690, ANIA_10673, ANIA_03691, ANIA_03065, cpcC, ANIA_02689, ANIA_10257, ANIA_06758, bipA, ANIA_04935, ANIA_02739, ANIA_06919, ANIA_10545, pdcA, rrd2, ANIA_01773, ANIA_09509, ANIA_02325, ANIA_03494, ANIA_04889, dspD, ANIA_03625,
ANIA_04988, ANIA_04608, ANIA_05514, ANIA_07580, ANIA_06508, ANIA_02079, ANIA_08702, ANIA_09531, ANIA_06113, ANIA_03269, ANIA_01688, ANIA_08396, ANIA_10432, ANIA_07737, pin4, ANIA_11052, ANIA_00310, ANIA_04536, ANIA_10640, ANIA_05116, ANIA_10008, ANIA_06554, ANIA_03353, ANIA_00953, ANIA_05631,
ANIA_10915, ANIA_00631, ANIA_04872, ANIA_09304, ANIA_00242, ANIA_02188, ANIA_07340, ANIA_08213, ANIA_00865, ANIA_05119, ANIA_06288, ANIA_06880, dbp4, dbp7, ANIA_01517, ANIA_09194, ANIA_03074, ANIA_00282, ANIA_03964, ANIA_04320, ANIA_01782, ANIA_01370, ANIA_05155, ANIA_07719, rtc5,
ANIA_05675, creB, ANIA_08796, dspC, ANIA_01296, ANIA_03797, ANIA_01695, ANIA_02557, ANIA_02081, ANIA_11156, ANIA_03764, ANIA_02427, ANIA_00592, ANIA_05495, ANIA_03331, ANIA_00436, ANIA_05082, ANIA_04821, ANIA_07579, ANIA_04087, ANIA_10082, ANIA_09424, ANIA_05774, ANIA_09359, ANIA_02718,
ANIA_01416, ANIA_04776, ANIA_03373, ANIA_01448, ANIA_03739, ANIA_11224, ANIA_00524, ANIA_01606, ANIA_03124, ANIA_02265, alkA, ANIA_02163, alnB, ANIA_10524, ANIA_06076, ANIA_11151, ANIA_02185, ANIA_04572, ANIA_00817, ANIA_02883, ANIA_02933, ANIA_03629, ANIA_00529, ANIA_06563, stm1,
ANIA_06789, ANIA_01595, ANIA_09352, ANIA_03755, ANIA_10672, ANIA_10620, ANIA_01600, ANIA_00855, ubp16, ANIA_02507, ANIA_03731, ANIA_01197, ANIA_06121

Genes annotated directly: located in, IEA (719):
aah1, afoA, alnR, amdR, amdX, AN10230, AN10560, AN1951, ANIA_00059, ANIA_00065, ANIA_00094, ANIA_00096, ANIA_00109, ANIA_00126, ANIA_00133, ANIA_00138, ANIA_00143, ANIA_00153, ANIA_00154, ANIA_00162, ANIA_00184, ANIA_00189, ANIA_00191, ANIA_00192, ANIA_00223,
ANIA_00226, ANIA_00260, ANIA_00276, ANIA_00291, ANIA_00292, ANIA_00321, ANIA_00333, ANIA_00348, ANIA_00364, ANIA_00380, ANIA_00388, ANIA_00396, ANIA_00440, ANIA_00486, ANIA_00505, ANIA_00533, ANIA_00556, ANIA_00568, ANIA_00576, ANIA_00578, ANIA_00582, ANIA_00632, ANIA_00668, ANIA_00696, ANIA_00718,
ANIA_00719, ANIA_00727, ANIA_00728, ANIA_00742, ANIA_00752, ANIA_00767, ANIA_00794, ANIA_00806, ANIA_00808, ANIA_00816, ANIA_00835, ANIA_00844, ANIA_00853, ANIA_00902, ANIA_00917, ANIA_00928, ANIA_00937, ANIA_00946, ANIA_00951, ANIA_00957, ANIA_00960, ANIA_01004, ANIA_01026, ANIA_01064, ANIA_01077,
ANIA_01164, ANIA_01175, ANIA_01178, ANIA_01183, ANIA_01207, ANIA_01209, ANIA_01215, ANIA_01219, ANIA_01238, ANIA_01245, ANIA_01249, ANIA_01260, ANIA_01319, ANIA_01326, ANIA_01353, ANIA_01357, ANIA_01398, ANIA_01402, ANIA_01408, ANIA_01447, ANIA_01453, ANIA_01456, ANIA_01486, ANIA_01494, ANIA_01495,
ANIA_01514, ANIA_01521, ANIA_01524, ANIA_01528, ANIA_01536, ANIA_01538, ANIA_01546, ANIA_01569, ANIA_01584, ANIA_01666, ANIA_01745, ANIA_01776, ANIA_01780, ANIA_01802, ANIA_01812, ANIA_01824, ANIA_01853, ANIA_01905, ANIA_01906, ANIA_01929, ANIA_01944, ANIA_01983, ANIA_01992, ANIA_02007, ANIA_02009,
ANIA_02025, ANIA_02030, ANIA_02046, ANIA_02077, ANIA_02078, ANIA_02086, ANIA_02088, ANIA_02095, ANIA_02105, ANIA_02135, ANIA_02136, ANIA_02141, ANIA_02153, ANIA_02164, ANIA_02210, ANIA_02213, ANIA_02226, ANIA_02235, ANIA_02238, ANIA_02241, ANIA_02270, ANIA_02271, ANIA_02304, ANIA_02324, ANIA_02343,
ANIA_02354, ANIA_02367, ANIA_02375, ANIA_02382, ANIA_02392, ANIA_02415, ANIA_02420, ANIA_02437, ANIA_02450, ANIA_02485, ANIA_02487, ANIA_02511, ANIA_02597, ANIA_02616, ANIA_02635, ANIA_02644, ANIA_02670, ANIA_02672, ANIA_02677, ANIA_02686, ANIA_02713, ANIA_02725, ANIA_02759, ANIA_02763, ANIA_02768,
ANIA_02769, ANIA_02780, ANIA_02782, ANIA_02826, ANIA_02848, ANIA_02850, ANIA_02935, ANIA_03035, ANIA_03071, ANIA_03082, ANIA_03108, ANIA_03129, ANIA_03137, ANIA_03154, ANIA_03178, ANIA_03356, ANIA_03366, ANIA_03391, ANIA_03433, ANIA_03446, ANIA_03448, ANIA_03471, ANIA_03506, ANIA_03619, ANIA_03620,
ANIA_03637, ANIA_03653, ANIA_03657, ANIA_03683, ANIA_03684, ANIA_03693, ANIA_03710, ANIA_03753, ANIA_03760, ANIA_03768, ANIA_03769, ANIA_03811, ANIA_03812, ANIA_03835, ANIA_03863, ANIA_03900, ANIA_03907, ANIA_03911, ANIA_03933, ANIA_03937, ANIA_03944, ANIA_03986, ANIA_04013, ANIA_04027, ANIA_04032,
ANIA_04053, ANIA_04057, ANIA_04118, ANIA_04123, ANIA_04160, ANIA_04175, ANIA_04185, ANIA_04187, ANIA_04210, ANIA_04219, ANIA_04236, ANIA_04239, ANIA_04244, ANIA_04269, ANIA_04283, ANIA_04289, ANIA_04298, ANIA_04301, ANIA_04306, ANIA_04330, ANIA_04331, ANIA_04412, ANIA_04431, ANIA_04456, ANIA_04505,
ANIA_04519, ANIA_04524, ANIA_04551, ANIA_04571, ANIA_04585, ANIA_04586, ANIA_04596, ANIA_04606, ANIA_04612, ANIA_04617, ANIA_04626, ANIA_04631, ANIA_04672, ANIA_04720, ANIA_04721, ANIA_04723, ANIA_04750, ANIA_04752, ANIA_04760, ANIA_04771, ANIA_04773, ANIA_04775, ANIA_04799, ANIA_04835, ANIA_04837,
ANIA_04838, ANIA_04894, ANIA_04900, ANIA_04933, ANIA_04958, ANIA_04959, ANIA_04961, ANIA_04965, ANIA_04972, ANIA_04993, ANIA_05001, ANIA_05008, ANIA_05040, ANIA_05052, ANIA_05077, ANIA_05078, ANIA_05098, ANIA_05112, ANIA_05115, ANIA_05157, ANIA_05170, ANIA_05182, ANIA_05216, ANIA_05227, ANIA_05253,
ANIA_05294, ANIA_05299, ANIA_05375, ANIA_05403, ANIA_05405, ANIA_05431, ANIA_05456, ANIA_05471, ANIA_05482, ANIA_05498, ANIA_05499, ANIA_05516, ANIA_05526, ANIA_05529, ANIA_05530, ANIA_05535, ANIA_05536, ANIA_05569, ANIA_05602, ANIA_05609, ANIA_05659, ANIA_05702, ANIA_05789, ANIA_05808, ANIA_05827,
ANIA_05859, ANIA_05892, ANIA_05894, ANIA_05899, ANIA_05910, ANIA_05955, ANIA_05966, ANIA_06006, ANIA_06015, ANIA_06036, ANIA_06074, ANIA_06091, ANIA_06109, ANIA_06111, ANIA_06129, ANIA_06173, ANIA_06175, ANIA_06178, ANIA_06196, ANIA_06200, ANIA_06218, ANIA_06252, ANIA_06266, ANIA_06295, ANIA_06322,
ANIA_06334, ANIA_06501, ANIA_06553, ANIA_06558, ANIA_06590, ANIA_06600, ANIA_06603, ANIA_06612, ANIA_06667, ANIA_06677, ANIA_06715, ANIA_06728, ANIA_06733, ANIA_06735, ANIA_06747, ANIA_06762, ANIA_06827, ANIA_06846, ANIA_06866, ANIA_06878, ANIA_06896, ANIA_06903, ANIA_06906, ANIA_06912, ANIA_06966,
ANIA_06977, ANIA_06988, ANIA_07014, ANIA_07015, ANIA_07072, ANIA_07108, ANIA_07118, ANIA_07163, ANIA_07189, ANIA_07205, ANIA_07223, ANIA_07260, ANIA_07291, ANIA_07308, ANIA_07343, ANIA_07346, ANIA_07376, ANIA_07379, ANIA_07423, ANIA_07439, ANIA_07440, ANIA_07442, ANIA_07447, ANIA_07456, ANIA_07465,
ANIA_07473, ANIA_07499, ANIA_07503, ANIA_07507, ANIA_07553, ANIA_07559, ANIA_07576, ANIA_07577, ANIA_07578, ANIA_07592, ANIA_07608, ANIA_07628, ANIA_07665, ANIA_07723, ANIA_07731, ANIA_07750, ANIA_07776, ANIA_07867, ANIA_07901, ANIA_07923, ANIA_07971, ANIA_07995, ANIA_07997, ANIA_08001, ANIA_08015,
ANIA_08055, ANIA_08076, ANIA_08103, ANIA_08125, ANIA_08161, ANIA_08201, ANIA_08203, ANIA_08232, ANIA_08263, ANIA_08276, ANIA_08345, ANIA_08355, ANIA_08357, ANIA_08447, ANIA_08460, ANIA_08491, ANIA_08506, ANIA_08529, ANIA_08535, ANIA_08590, ANIA_08596, ANIA_08636, ANIA_08645, ANIA_08666, ANIA_08713,
ANIA_08732, ANIA_08735, ANIA_08772, ANIA_08841, ANIA_08857, ANIA_08885, ANIA_08894, ANIA_08918, ANIA_08930, ANIA_08949, ANIA_09013, ANIA_09025, ANIA_09026, ANIA_09092, ANIA_09102, ANIA_09116, ANIA_09119, ANIA_09120, ANIA_09125, ANIA_09192, ANIA_09292, ANIA_09373, ANIA_09398, ANIA_09399, ANIA_09458,
ANIA_09467, ANIA_09481, ANIA_09538, ANIA_10002, ANIA_10021, ANIA_10072, ANIA_10083, ANIA_10105, ANIA_10128, ANIA_10132, ANIA_10194, ANIA_10256, ANIA_10294, ANIA_10316, ANIA_10317, ANIA_10331, ANIA_10349, ANIA_10362, ANIA_10406, ANIA_10408, ANIA_10409, ANIA_10416, ANIA_10423, ANIA_10454, ANIA_10463,
ANIA_10467, ANIA_10470, ANIA_10504, ANIA_10550, ANIA_10551, ANIA_10561, ANIA_10574, ANIA_10590, ANIA_10597, ANIA_10606, ANIA_10632, ANIA_10638, ANIA_10643, ANIA_10644, ANIA_10649, ANIA_10659, ANIA_10682, ANIA_10719, ANIA_10734, ANIA_10754, ANIA_10755, ANIA_10775, ANIA_10785, ANIA_10789, ANIA_10822,
ANIA_10832, ANIA_10835, ANIA_10846, ANIA_10855, ANIA_10892, ANIA_10897, ANIA_10910, ANIA_10912, ANIA_10945, ANIA_10953, ANIA_10963, ANIA_10966, ANIA_10970, ANIA_10976, ANIA_11056, ANIA_11073, ANIA_11093, ANIA_11098, ANIA_11099, ANIA_11112, ANIA_11113, ANIA_11128, ANIA_11131, ANIA_11165, ANIA_11169,
ANIA_11183, ANIA_11185, ANIA_11195, ANIA_11212, ANIA_11228, ANIA_11250, ANIA_11344, ANIA_11406, ANIA_13001, aof2, arp4, arp6, atfB, bfr2, bimA, cbfA, cdcA, chz1, cia1, clcA, clf1, clrD, cpcA, csnA, csnB,
csnC, csnD, csnE, csnF, csnG, csnH, cwc2, cwc22, cwc24, cwc25, cwc26, cwc27, cyp1, cyp3, dbp10, dbp8, dph3, dph4, dps1, drs1, eaf1, eaf3, egd1, egd2, epl1,
erb1, fal1, farA, farB1, fip1, gcnE, hacA, hapB, hapX, hat1, hdaA, hir1, hosA, hulA, hxnR, ino80, isy1, kae1, kapC, ku70, ku80, lcp5, lea1, lia1, los1,
LSM3, LSM4, LSM5, MAT1, mdpE, MED19, med6, med7, med8, mph1, mri1, nbp35, nctB, ndc80, noc4, nop16, nop7, nuf2, nut1, nut2, pacG, pif1, pol2, pps1, pre8,
prp28, prp45, prp46, prp8, prtT, psf1, psf2, qutA, rad14, rcoA, rgr1, rna14, rpc82, rpdA, rpt1, rpt3, rpt4, rscE, rsmA, rtt106, rvb1, rvb2, schA, sclB, scpR,
set1, sgo1, sin4, sld2, sld5, slt11, slu7, slx1, slx4, smc4, soh1, spb1, spp2, spt16, spt4, spt5, srb4, srb5, srb7, ssdA, ssuA, ste20, sts1, stu1, sub2,
sudA, swc4, swc5, swr1, syf1, syf2, tbpA, thiA, toa2, tof1, trm5, trm8, uaY, UBI4, uvsJ, xlnR, ysh1, yth1, ytm1

Genes annotated directly: is active in, IEA (8):
- ANIA_01340 (polyadenylate-binding protein)
- ANIA_05875 (ribosome biosynthesis protein KRR1)
- acoB
- ANIA_04997 (SEC14 family lipid-binding protein)
- hymA (Mo25 family protein hymA)
- ANIA_04265 (condensin subunit BRN1)
- ANIA_02051 (Hsp90 co-chaperone cdc37)
- ANIA_07299 (curved DNA-binding protein (42 kDa protein))

Genes annotated directly: located in, IEA | is active in, IEA (10):
- ANIA_00872 (DNA replication initiation factor CDC45)
- ANIA_03451 (condensin subunit YCS4)
- ANIA_06681 (splicing factor u2af large subunit)
- ANIA_07325 (DNA-directed DNA polymerase delta POL3)
- ANIA_07554 (oxidative DNA demethylase)
- ANIA_10088 (putative protein phosphatase PP1 regulatory subunit Sds22)
- cef1 (putative cell division control protein (Cdc5))
- fcpA (protein-serine/threonine phosphatase)
- pfs2
- psf3 (DNA replication protein PSF3)

Genes annotated directly: is active in, IBA; IEA | located in, IEA (18):
- ANIA_00083 (TATA-binding protein-associated factor taf30)
- ANIA_00228 (MCM DNA helicase complex subunit MCM6)
- ANIA_00874 (polynucleotide adenylyltransferase PAP1)
- ANIA_02491 (MCM DNA helicase complex subunit MCM2)
- ANIA_04399 (E2 SUMO-conjugating protein UBC9)
- ANIA_04492 (proteasome regulatory particle lid subunit RPN11)
- ANIA_04861 (transcription elongation factor DST1)
- ANIA_04862 (GTPase-activating protein RNA1)
- ANIA_05494 (serine/threonine protein kinase chkA)
- ANIA_05992 (mini-chromosome maintenance complex protein 7)
- ANIA_06069 (DNA ligase (ATP) CDC9)
- ANIA_06070 (MCM DNA helicase complex subunit MCM4)
- ANIA_06165 (pseudouridine synthase PUS2)
- ANIA_10497 (MCM DNA helicase complex subunit MCM3)
- asf1 (protein asf1)
- cyp6
- pre6 (proteasome core particle subunit alpha 4)
- snf4 (AMP-activated serine/threonine-protein kinase regulatory subunit SNF4)

Genes annotated directly: is active in, IBA; IEA (16):
alkB, ANIA_00134, ANIA_00604, ANIA_00879, ANIA_01364, ANIA_02214, ANIA_04555, ANIA_04830, ANIA_05751, ANIA_06044, ANIA_07492, ANIA_07567, ANIA_07695, klpA, mipA, pkaA

Genes annotated directly: located in, IEA; ISS (15):
- AN5812
- spc25
- lig4
- abaA (transcription factor AbaA)
- spc24
- atg4
- AN8748
- cwc15
- cyp8
- svf1
- spt6 (chromatin-remodeling histone chaperone SPT6)
- fpr4
- napA
- AN10433
- dus3 (tRNA dihydrouridine synthase DUS3)

Genes annotated directly: is active in, IBA | located in, IEA; ISS (8):
bcp1, esa1, ipi1, rad5, rai1, rmt2, trm10, uvsH

Further genes annotated to more specific terms (269):
ANIA_01434, ANIA_02965, ANIA_08002, ANIA_03442, ANIA_04520, ANIA_08045, ANIA_10052, ANIA_00430, ANIA_03864, ANIA_09091, ANIA_04293, ANIA_00745, ANIA_06689, ANIA_01335, ANIA_01466, ANIA_00911, ANIA_00442, ANIA_09085, ANIA_00814, ANIA_00625, ANIA_01982, ANIA_08092, ANIA_02439, ANIA_00157, ANIA_03953,
ANIA_02317, ANIA_03910, ANIA_06734, ANIA_11123, ANIA_03926, ANIA_06244, ANIA_01391, ANIA_03111, ANIA_00796, ANIA_10546, ANIA_08067, ANIA_09362, ANIA_10211, ANIA_00905, ANIA_10089, ANIA_04648, ANIA_05736, utp25, ANIA_07310, ANIA_00305, ANIA_02747, ANIA_06616, ANIA_08183, ntf2, ANIA_01363,
ANIA_03455, ANIA_04665, ANIA_10758, ANIA_07246, ANIA_00989, ANIA_07714, ANIA_00247, ANIA_01188, ANIA_08255, ANIA_04797, ANIA_03372, cgrA, ANIA_02717, ANIA_05685, ANIA_10160, ANIA_04065, hsp60, mak5, ANIA_06679, ANIA_00647, ANIA_03038, ANIA_01435, pxr1, ANIA_07048, glnA,
ANIA_03135, bimE, ANIA_06868, ANIA_07182, ANIA_01369, spb4, sonA, ANIA_04560, ANIA_01474, has1, ANIA_00637, ANIA_05235, esf2, ANIA_08253, ANIA_01272, ANIA_05802, ANIA_05735, ANIA_03454, ANIA_07475, ANIA_01645, ANIA_04790, ANIA_05973, ANIA_06738, ANIA_07106, ANIA_07544,
ANIA_06695, ANIA_10206, ANIA_07143, dbp9, ANIA_01334, ANIA_00328, ANIA_04992, nic96, ANIA_04581, nop12, ANIA_04460, ANIA_00695, ANIA_04067, ANIA_09109, ANIA_06826, ANIA_06585, ANIA_07013, ste7, ANIA_09063, ANIA_02692, ANIA_06143, ANIA_07314, ANIA_03651, utp10, ANIA_03578,
ANIA_05196, jip5, dbp3, ANIA_10537, ANIA_05995, ANIA_10112, ANIA_01365, ANIA_01668, ANIA_03938, ANIA_01468, ANIA_04471, ANIA_03668, ANIA_08468, ANIA_01771, nop58, ANIA_04497, ANIA_05010, ANIA_01564, ANIA_00475, ANIA_00678, ANIA_10258, ANIA_08719, ANIA_03166, ANIA_06854, ANIA_06085,
ANIA_11038, ANIA_06316, ANIA_01842, ANIA_08855, ANIA_06217, ANIA_01880, ANIA_05865, ANIA_10173, vac8, ANIA_06905, ANIA_06265, ANIA_01432, ANIA_01157, ANIA_06166, ANIA_01350, ANIA_05532, loc1, ANIA_05578, ANIA_00074, ANIA_04417, ANIA_02160, ANIA_05627, ANIA_02446, ANIA_10076, ANIA_05779,
ANIA_03033, ANIA_00237, ANIA_04735, ANIA_06491, cbf5, ANIA_10055, ANIA_02773, ANIA_05632, ANIA_08724, ANIA_02252, ANIA_08663, tif34, ANIA_06676, ANIA_01758, ANIA_00350, ANIA_05694, cyp10, ANIA_08339, ANIA_10304, ANIA_03413, ANIA_08834, ANIA_00598, ANIA_08254, ANIA_04346, ANIA_00659,
ANIA_10943, ANIA_04694, sik1, ANIA_04043, ANIA_01190, rrp36, ANIA_08014, ANIA_10712, ANIA_08013, ANIA_00461, ANIA_09100, ANIA_10200, ANIA_08293, ANIA_10484, ANIA_08259, ura7, ANIA_06902, ANIA_07458, ANIA_00190, ANIA_06312, ANIA_02292, ANIA_07290, ANIA_01375, ANIA_05133, ANIA_01221,
ANIA_06171, ANIA_06158, ANIA_10322, ANIA_08817, sec13, ANIA_08073, ANIA_04090, ANIA_00714, ANIA_05124, ANIA_11162, mrh4, ANIA_01779, nudG, ANIA_10058, ANIA_05911, ANIA_05871, ANIA_03921, ANIA_06260, ANIA_06698, ANIA_06706, ANIA_07252, ANIA_02147, ANIA_03834, ANIA_10865, ANIA_04499,
ANIA_10501, ANIA_04916, ANIA_06088, efg1, snf7, ANIA_07300, ANIA_08208, nop9, ANIA_02269, ANIA_05889, ANIA_04980, ANIA_05011, npl4, nsa2, ANIA_02283, ANIA_04226, ANIA_00084, rok1, ANIA_05921
